# cellular glucuronidation (GO:0052695)

Organism: Homo sapiens
Source: miEAA, GO Annotations indirect mature

microRNAs (121):
hsa-miR-101-3p hsa-miR-1229-3p hsa-miR-124-3p hsa-miR-1248 hsa-miR-1277-5p hsa-miR-1287-3p hsa-miR-129-5p hsa-miR-1304-3p hsa-miR-130b-5p hsa-miR-133a-3p hsa-miR-136-5p hsa-miR-141-5p hsa-miR-142-3p hsa-miR-15a-5p hsa-miR-15b-5p hsa-miR-16-5p hsa-miR-190a-3p hsa-miR-193b-5p hsa-miR-195-5p hsa-miR-204-5p hsa-miR-211-5p hsa-miR-2110 hsa-miR-2117 hsa-miR-216a-5p hsa-miR-216b-5p
hsa-miR-223-5p hsa-miR-2392 hsa-miR-26b-5p hsa-miR-297 hsa-miR-3129-3p hsa-miR-3149 hsa-miR-3150a-3p hsa-miR-3170 hsa-miR-329-3p hsa-miR-335-5p hsa-miR-3606-3p hsa-miR-362-3p hsa-miR-3671 hsa-miR-376c-3p hsa-miR-3941 hsa-miR-409-3p hsa-miR-424-5p hsa-miR-4271 hsa-miR-4273 hsa-miR-4281 hsa-miR-4282 hsa-miR-4318 hsa-miR-433-3p hsa-miR-4436b-5p hsa-miR-4446-5p
hsa-miR-4455 hsa-miR-4477a hsa-miR-450a-2-3p hsa-miR-4524a-5p hsa-miR-4524b-5p hsa-miR-4643 hsa-miR-4645-3p hsa-miR-4693-5p hsa-miR-4704-5p hsa-miR-4725-3p hsa-miR-4753-3p hsa-miR-4755-5p hsa-miR-4762-5p hsa-miR-4766-5p hsa-miR-4778-3p hsa-miR-4789-5p hsa-miR-494-3p hsa-miR-497-5p hsa-miR-5006-3p hsa-miR-500a-3p hsa-miR-501-3p hsa-miR-5011-5p hsa-miR-502-3p hsa-miR-503-5p hsa-miR-5088-3p
hsa-miR-510-3p hsa-miR-510-5p hsa-miR-511-3p hsa-miR-512-5p hsa-miR-513a-3p hsa-miR-513a-5p hsa-miR-513b-5p hsa-miR-513c-3p hsa-miR-515-5p hsa-miR-519e-5p hsa-miR-541-5p hsa-miR-548u hsa-miR-5583-5p hsa-miR-5584-3p hsa-miR-567 hsa-miR-568 hsa-miR-5690 hsa-miR-574-5p hsa-miR-603 hsa-miR-607 hsa-miR-623 hsa-miR-627-3p hsa-miR-629-3p hsa-miR-646 hsa-miR-6509-3p
hsa-miR-656-3p hsa-miR-6763-5p hsa-miR-6780b-5p hsa-miR-6804-3p hsa-miR-6810-5p hsa-miR-6832-3p hsa-miR-6838-5p hsa-miR-6855-5p hsa-miR-6857-5p hsa-miR-6867-5p hsa-miR-6875-3p hsa-miR-6884-3p hsa-miR-6890-5p hsa-miR-7156-5p hsa-miR-7161-5p hsa-miR-7977 hsa-miR-8066 hsa-miR-8068 hsa-miR-8485 hsa-miR-890 hsa-miR-892a
